Organism: Mus musculus
Source: miEAA, NPInter precursor

microRNAs (3):
mmu-mir-132, mmu-mir-212, mmu-mir-214

microRNA set: Ager
